Organism: Homo sapiens
Source: Enrichr library COVID-19 Related Gene Sets 2021
Set type: gene sets from coronavirus studies: infection signatures, host interactors and screen hits
Resource: https://maayanlab.cloud/covid19/

Genes (82):
- BCL2L1 (BCL2 like 1)
- MNAT1 (MNAT1 component of CDK activating kinase)
- N4BP2L2 (NEDD4 binding protein 2 like 2)
- MT-CO2 (mitochondrially encoded cytochrome c oxidase II)
- OCIAD2 (OCIA domain containing 2)
- ISLR (immunoglobulin superfamily containing leucine rich repeat)
- NCOA5 (nuclear receptor coactivator 5)
- SGTA (small glutamine rich tetratricopeptide repeat co-chaperone alpha)
- EIF4B (eukaryotic translation initiation factor 4B)
- DDAH2 (DDAH family member 2, ADMA-independent)
- NPHP3 (nephrocystin 3)
- BTF3 (basic transcription factor 3)
- RPS17 (ribosomal protein S17)
- NMB (neuromedin B)
- SFTPD (surfactant protein D)
- LAS1L (LAS1 like ribosome biogenesis factor)
- KPNA2 (karyopherin subunit alpha 2)
- SLC46A3 (solute carrier family 46 member 3)
- ATF5 (activating transcription factor 5)
- ENO1 (enolase 1)
- TBCB (tubulin folding cofactor B)
- DEDD2 (death effector domain containing 2)
- SERPING1 (serpin family G member 1)
- CHMP2B (charged multivesicular body protein 2B)
- CAMLG (calcium modulating ligand)
- MARK2 (microtubule affinity regulating kinase 2)
- POLR2B (RNA polymerase II subunit B)
- EEF1A1 (eukaryotic translation elongation factor 1 alpha 1)
- TPSAB1 (tryptase alpha/beta 1)
- TPSB2 (tryptase beta 2)
- SMOC1 (SPARC related modular calcium binding 1)
- RPS20 (ribosomal protein S20)
- NAE1 (NEDD8 activating enzyme E1 subunit 1)
- CHEK2 (checkpoint kinase 2)
- MKRN2 (makorin ring finger protein 2)
- ZNF410 (zinc finger protein 410)
- XPA (XPA, DNA damage recognition and repair factor)
- FKBP1A (FKBP prolyl isomerase 1A)
- CAV1 (caveolin 1)
- MKRN3 (makorin ring finger protein 3)
- YWHAE (tyrosine 3-monooxygenase/tryptophan 5-monooxygenase activation protein epsilon)
- IRF3 (interferon regulatory factor 3)
- TMPRSS2 (transmembrane serine protease 2)
- PPIG (peptidylprolyl isomerase G)
- HGS (hepatocyte growth factor-regulated tyrosine kinase substrate)
- ATP6V1G1 (ATPase H+ transporting V1 subunit G1)
- PFDN5 (prefoldin subunit 5)
- LCP1 (lymphocyte cytosolic protein 1)
- BRF1 (BRF1 general transcription factor IIIB subunit)
- DDX5 (DEAD-box helicase 5)
- MARK3 (microtubule affinity regulating kinase 3)
- EIF3F (eukaryotic translation initiation factor 3 subunit F)
- DCTN2 (dynactin subunit 2)
- RNF128 (ring finger protein 128)
- FAHD1 (FAH domain containing oxaloacetate decarboxylase 1)
- ARL4D (ARF like GTPase 4D)
- NDUFA10 (NADH:ubiquinone oxidoreductase subunit A10)
- NOMO3 (NODAL modulator 3)
- BCL2 (BCL2 apoptosis regulator)
- HOXC6 (homeobox C6)
- MCL1 (MCL1 apoptosis regulator, BCL2 family member)
- BZW2 (basic leucine zipper and W2 domains 2)
- ACE2 (angiotensin converting enzyme 2)
- CLEC4G (C-type lectin domain family 4 member G)
- MT-ND4L (mitochondrially encoded NADH 4L dehydrogenase)
- IKBKB (inhibitor of nuclear factor kappa B kinase subunit beta)
- PSMA2 (proteasome 20S subunit alpha 2)
- RCAN3 (regulator of calcineurin 3)
- VKORC1 (vitamin K epoxide reductase complex subunit 1)
- CLEC4M (C-type lectin domain family 4 member M)
- ALB (albumin)
- BAP1 (BRCA1 associated deubiquitinase 1)
- PPIA (peptidylprolyl isomerase A)
- BCL2L2 (BCL2 like 2)
- MIF4GD (MIF4G domain containing)
- UBE2I (ubiquitin conjugating enzyme E2 I)
- PLEKHO1 (pleckstrin homology domain containing O1)
- PPIH (peptidylprolyl isomerase H)
- BCL2A1 (BCL2 related protein A1)
- CD209 (CD209 molecule)
- TERF1 (telomeric repeat binding factor 1)
- RYBP (RING1 and YY1 binding protein)

Set: SARS-CoV-2/Human Interactome Gene Set from Guzzi
